RNA polymerase III general transcription initiation factor activity
Canis lupus familiaris, Gene Ontology annotations

A general transcription initiation factor activity that contributes to transcription start site selection and transcription initiation of genes transcribed by RNA polymerase III. Factors required for RNA polymerase III transcription initiation include TFIIIA, TFIIIB and TFIIIC. RNA polymerase III transcribes genes encoding short RNAs, including tRNAs, 5S rRNA, U6 snRNA, the short ncRNA component of RNases P, the mitochondrial RNA processing (MRP) RNA, the signal recognition particle SRP RNA, and in higher eukaryotes a number of micro and other small RNAs, though there is some variability across species as to whether a given small noncoding RNA is transcribed by RNA polymerase II or RNA polymerase III.

Identifier: GO:0000995
Synonyms: RNA polymerase III general initiation factor activity
Parent terms: is a general transcription initiation factor activity
Aspect: molecular function
Evidence codes: IBA biological aspect of ancestor; IEA electronic annotation

Genes annotated directly: enables, IBA; IEA (4):
GTF3C1, GTF3C2, GTF3C3, GTF3C5

Genes annotated directly: enables, IEA (6):
BRF1, GTF3C4, GTF3C6, SNAPC4, SNAPC5, TBP
